Organism: Homo sapiens
Source: DSigDB
Evidence: approved drug, PubChem bioassay activity

Targets (1):
- ABCB1 (ATP binding cassette subfamily B member 1)

Compound: Theophylline monohydrate
